L-arabinose metabolic process
Xenopus tropicalis, Gene Ontology annotations

The chemical reactions and pathways involving L-arabinose, the D-enantiomer of arabino-pentose. L-arabinose occurs free, e.g. in the heartwood of many conifers, and in the combined state, in both furanose and pyranose forms, as a constituent of various plant hemicelluloses, bacterial polysaccharides etc.

Identifier: GO:0046373
Synonyms: L-arabinose metabolism
Parent terms: is a arabinose metabolic process
Aspect: biological process
Evidence codes: IEA electronic annotation

Genes annotated directly (3):
- otog (otogelin): acts upstream of or within, IEA
- otogl (otogelin like): acts upstream of or within, IEA
- otogl2 (otogelin-like 2): acts upstream of or within, IEA
